# absent swimming behavior

Organism: Xenopus tropicalis
Source: Xenbase phenotype annotations

Absence of swimming behavior.

Genes whose perturbation gives this phenotype (10):
- arfgap2 (ARF GTPase activating protein 2): morpholino injection PMID:17112317
- baz1b (bromodomain adjacent to zinc finger domain 1B): morpholino injection PMID:17112317
- dync2h1 (dynein, cytoplasmic 2, heavy chain 1): morpholino injection PMID:17112317
- magoh (mago homolog, exon junction complex subunit): morpholino injection PMID:14745953
- myo18b (myosin 18b): morpholino injection PMID:17112317
- prdm1 (PR domain 1): morpholino injection PMID:17112317
- reep4 (receptor accessory protein 4): morpholino injection PMID:17112317
- sfrp1 (secreted frizzled-related protein 1): morpholino injection PMID:17112317
- trmt61a (tRNA methyltransferase 61A): morpholino injection PMID:17112317
- uba5 (ubiquitin like modifier activating enzyme 5): morpholino injection PMID:17112317

Identifier: XPO:0131471
